# prephenate dehydrogenase (NADP+) activity

Organism: Saccharomyces cerevisiae S288C
Source: Gene Ontology annotations
Aspect: molecular function
Evidence codes: IEA electronic annotation; RCA reviewed computational analysis

Catalysis of the reaction: NADP+ + prephenate = (4-hydroxyphenyl)pyruvate + CO2 + NADPH.

Genes annotated directly (1):
- TYR1 (prephenate dehydrogenase (NADP(+))): enables, IEA; RCA (part of chorismate metabolic process; occurs in cytosol; has input (1s,4s)-prephenate(2-); has input NADP(3-); has output carbon dioxide); RCA (part of aromatic amino acid biosynthetic process; occurs in cytosol; has input (1s,4s)-prephenate(2-); has input NADP(3-); has output carbon dioxide); RCA (part of L-tyrosine biosynthetic process; occurs in cytosol; has input (1s,4s)-prephenate(2-); has input NADP(3-); has output carbon dioxide)

Identifier: GO:0004665
Parent terms: is a oxidoreductase activity, acting on the CH-CH group of donors, NAD or NADP as acceptor
